Organism: Homo sapiens
Source: miEAA, miRWalk GO mature

microRNAs (8):
hsa-miR-615-3p hsa-miR-19b-3p hsa-miR-199a-5p hsa-miR-335-5p hsa-miR-101-3p hsa-miR-1-3p hsa-let-7b-5p hsa-miR-145-5p

microRNA set: GO0060018 astrocyte fate commitment
